Organism: Rattus norvegicus
Source: SMPDB, Enrichment Map gene sets
Note: members projected from human orthologs

Genes (34):
- Pde4d (phosphodiesterase 4D)
- Atic (5-aminoimidazole-4-carboxamide ribonucleotide formyltransferase/IMP cyclohydrolase)
- Adsl (adenylosuccinate lyase)
- Adss2 (adenylosuccinate synthase 2)
- Hprt1 (hypoxanthine phosphoribosyltransferase 1)
- Pfas (phosphoribosylformylglycinamidine synthase)
- Xdh (xanthine dehydrogenase)
- Dguok (deoxyguanosine kinase)
- Nudt2 (nudix hydrolase 2)
- Gucy1a2 (guanylate cyclase 1 soluble subunit alpha 2)
- Adcy2 (adenylate cyclase 2)
- Rrm2 (ribonucleotide reductase regulatory subunit M2)
- Itpa (inosine triphosphatase)
- Gmpr (guanosine monophosphate reductase)
- Gmps (guanosine monophosphate synthase)
- Atad1 (ATPase family, AAA domain containing 1)
- Nudt5 (nudix hydrolase 5)
- Entpd5 (ectonucleoside triphosphate diphosphohydrolase 5)
- Pnp (purine nucleoside phosphorylase)
- Ada (adenosine deaminase)
- Guk1 (guanylate kinase 1)
- Txn1 (thioredoxin 1)
- Nme6 (NME/NM23 nucleoside diphosphate kinase 6)
- Ppat (phosphoribosyl pyrophosphate amidotransferase)
- Paics (phosphoribosylaminoimidazole carboxylase and phosphoribosylaminoimidazolesuccinocarboxamide synthase)
- Impdh1 (inosine monophosphate dehydrogenase 1)
- Gart (phosphoribosylglycinamide formyltransferase, phosphoribosylglycinamide synthetase, phosphoribosylaminoimidazole synthetase)
- Entpd8 (ectonucleoside triphosphate diphosphohydrolase 8)
- Pde10a (phosphodiesterase 10A)
- Ampd1 (adenosine monophosphate deaminase 1)
- Prps1l1 (phosphoribosyl pyrophosphate synthetase 1-like 1)
- Gucy1b1 (guanylate cyclase 1 soluble subunit beta 1)
- Gda (guanine deaminase)
- Aprt (adenine phosphoribosyl transferase)

Pathway: Gout or Kelley-Seegmiller Syndrome
Identifier: SMP0000365
